Hypothalamus (part 2 of 4)
Homo sapiens, Enrichr library Jensen TISSUES

Set type: genes or proteins expressed in a tissue or cell type
Resource: http://tissues.jensenlab.org/

Genes, continued:
NAPRT ASH1L PAIP1 KLHL5 SLC36A4 ABCC8 CD163 PSMB5 CPEB1 ODR4 TTC33 CEP83 DYNLL1 GLIPR1 RBM48 KDM5B ZNF132 ADNP2 SUV39H2 SCIN ATAD2 GPM6B HAGHL NAALADL2 VAMP4
FRG1 TECPR1 GJB2 ADAMTS10 ARL4C LRWD1 COQ10A ITSN2 ING5 ZNF81 TLCD4 RPTOR DAD1 ZNF510 FHIP2A CAND1 PLPP4 LSM5 TMEM53 NFXL1 TICAM2 SERTM1 SKAP2 MAP3K13 ZNF385B
CD14 MMP24 CSTF2 EVC2 ABHD8 NPM3 ADH5 ENG RNF113A TMEM248 ATOX1 ATG4A DERL2 ARMCX3 PREX2 SERPINA1 ZNF790 ZWINT FXYD6 URI1 SCPEP1 ETNPPL TBC1D10B IL36R GLIS2
NIPBL HAUS7 RAB9B CTSB STIP1 AKT2 LSM2 MBOAT7 APPL1 KCNE2 TLR5 CRNKL1 C3orf70 KLHL12 CNPY4 C12orf57 STX19 KLHL18 SLC71A2 SNF8 XRCC5 TMEM115 METTL26 SGMS2 CARINH
GARIN1B OTUD4 KIAA1328 TRAF4 NUP107 SPPL3 SLC7A6 OLR1 ABHD17A CASTOR3P HACL2 SNCB DSG2 ZMYM5 SDK2 KRTAP3-2 SRGAP2 XPO5 GYG2 ATXN7L1 TSPYL2 CD82 HNRNPH1 PSMD3 FUBP3
SMARCC1 TRAPPC11 EIF1AD BMPR2 HCFC1R1 U2AF1L4 BACE1 LRCH1 ICAM2 COPZ1 HEYL YEATS2 PTPMT1 RFC2 ZNF337 METAP1 TRAPPC1 PRR12 CXCL11 MUC3A WDR43 MRPL47 TPD52L2 TIMM17B TENT2
CNIH4 ZNF622 SLC27A6 COX15 TBC1D13 FAM20B AP2M1 ZNF610 RAP1B ZNF804A TMEM117 NFRKB NOP16 ARHGAP42 TIMM21 FAM162A EOLA1 PRKCB ZNF614 RSPO3 USP28 WASF2 GAL LRRC59 SEC31A
ZNF860 ENPP4 FAM193B STX16 ZNF395 ZNF558 BAZ1A AVL9 NYAP2 TANC1 GPN3 SPTLC1 CAPG CDC20 ZNF410 GNE HAVCR2 ZCCHC14 KCNG1 LRR1 FEZ1 POLH ECHDC1 DDX5 NTNG1
USP20 ZNF19 GRSF1 EPM2AIP1 HILPDA TMEM63C NRCAM CTCF MARCO SLN NLGN2 HSPA9 CSTF3 TRIM14 FAM174A ZNF554 SERGEF ENDOV GPR6 HCLS1 D2HGDH TP53RK TUBB3 ATF4 SRSF2
CROT PPARGC1A H2BC9 ARFGAP3 ERP44 MSR1 AZIN1 MRO RAB3B ALS2CL GMPS ITGB8 NDNF EHBP1L1 MNS1 SPAG1 CDS2 MICOS10 DTD2 IFI30 PPP1R1A NDUFB11 ALKBH8 FAM149A KRT17
SLC1A1 RSBN1 CRTAP DOCK7 EDC3 GABRG2 SRRM1 MXI1 OAZ1 TPCN1 ZNF674 ZNF444 HSPA14 EXD2 SPOPL WDHD1 ZRANB2 TRIM25 LINC01590 FLNC SOHLH1 ABI3BP NEK1 RNASEH1 THTPA
GPHN KCNIP4 CCDC62 PCDHAC2 ASCC3 RBL1 GLIS3 SLC5A3 DDAH2 DNAJB11 ZC3H4 PLEKHA3 IMPDH1 C1QA ACSS3 SHB CSNK1D TMEM107 RAB31 NELFCD EFCAB13 TBC1D4 ATIC RAC2 ZNF329
CLINT1 TTC4 KCNH7 ARIH2OS RALGPS1 STAT6 CACNA1I FLNA TMEM170A NCAN YIPF2 MERTK TAOK1 DTWD2 SFPQ ZNF638 TRAFD1 TPP2 SLC25A15 LGI1 CCL5 MN1 SMAD5 NEXMIF ECEL1
CAMK1G LRP4 CEACAM19 LDHB ASPNAT GPR61 SIGLEC8 CEPT1 KAZN DHCR24 CRB2 FPR1 CLK4 FKBP10 XPNPEP3 CDH12 MT1F CTNNBIP1 WNT3A SLC4A7 MYL12B SERINC1 NDUFAF7 PPIL4 NPRL3
STAT3 DSCAM REST ZNF429 ETFB KCTD17 TOMM20 MYO10 IFITM1 ZBED5 GPNMB KDM1A RBM22 ZNF814 ATP10B PMM2 GGCX ABCG1 ZNF568 TSPYL5 ZNF391 MTERF3 SGPL1 GADD45GIP1 PRIMA1
RSPO4 TTLL12 AKT1 RPS13 KCNE4 FAM107B DGKZ KLHL23 UNC13A MCHR2 GNL3 ANKLE2 CRYBB2 PLA2G2A ZNF721 CFAP184 FOXG1 MORN5 NKAIN3 ZNF710 COQ5 ADRB2 PLOD1 DDX28 CNNM1
KDM6B CDC34 RAPGEF5 CFAP36 ZFP36L2 PTPRM PAGR1 DNAI3 MYCBP2 PRODH MCF2L HSP90AA1 GPR183 SPTB BCKDHA ANAPC5 TNPO2 GTF3C2 SH3BP5L HPCA KIAA1549 NFE2L2 PYGL FMN1 MORN2
BTG1 RNF208 ADAM19 THSD7B CKS1B NLRP1 POP5 SEMA4A STEAP3 CENPB SECISBP2 SF3A3 CENPO TMCC2 NT5C H2AX TMED6 TIPIN MICAL1 CFAP418 HFE UBL3 H2AC17 BABAM2 CDRT15
COX7B DPP10 COMMD4 CNTROB ESYT1 ALKBH3 IRS1 ZNF124 SLC7A7 THAP5 ZFAND3 KLHDC4 TRAPPC6A SNCA PIN4 VGF GOLGA1 ERMP1 HUS1 KIAA1671 GARNL3 HLA-DRB1 TAF2 INO80B TMEM160
IDH1 GJB1 SLC9A8 JKAMP CSF1R LMAN1L RPS27A NOMO1 BCL9 RNF8 TMED8 PHACTR1 COQ10B HEBP1 C16orf89 COX5A PLAAT5 REG3G FBH1 DDX50 GDAP2 TPM2 GALM LBX2 EPB41
ZGRF1 GYPC RPL18A SOCS4 FAU OXNAD1 TMEM59L TRIM36 SLC29A1 KCTD7 TMTC3 SLMAP SEC61A2 ZBTB39 ZNF543 TBC1D22B COL21A1 ZNHIT3 SLC71A1 HAPLN1 LHX8 NAMPT SPIDR POLR1E EYA3
ATP2C1 LSM10 SHLD2 NUFIP1 LMAN1 SCAND3 VPS54 SLC39A14 SH3GL2 PPM1A CDC26 NMT2 KCNC1 FDXR BTBD3 H2BC4 THRAP3 GPR83 SMYD5 GIT2 MAP4 CCDC12 EIF2B4 NHP2 CIB2
RFX7 UNK HS1BP3 GSTCD TMEM214 SYNPO2 RERGL BRWD1 PDE7A MND1 SLC25A12 TSHZ3 CTIF CAMK2A RRM1 CAMLG C3AR1 GPAA1 TAOK2 SVOP DDB1 SEC14L1 SLC35F5 PGBD5 SLC38A11
SERP2 RPL26 ARF6 NOLC1 HMBS FBRS DNTTIP1 FGFR1OP2 SOBP MASP1 MC4R MTX2 SMYD4 PHYKPL TEAD1 DEDD2 GORASP2 PHF11 SGCD ZNRF2 JARID2 MICOS13 AFG1L TMEM38A FAM24B
CADM2 ALG14 N4BP2L2 MMP16 TTC12 NDUFA10 TAMM41 RAB4A TGM2 ARHGEF28 SIN3B FMO2 SRR COPS2 AAR2 UNC5A CD63 ZDHHC13 RAP1A IRS2 CBLL1 TMEM205 RABGGTA RBBP4 EMC2
PRKRIP1 KCNG3 CD69 RAB14 POMK GMCL1 MRPL19 SLC35D4 PCNP CAV2 DCUN1D3 DACH1 KCTD9 ARV1 FBXL2 WWTR1 RAP1GAP2 STK38 PIKFYVE ZMYM4 PTCD3 PTP4A3 MRPS30 S1PR3 MEIS3
DDX51 HEXB OLFML2B KM-PA-2 CCM2 FLAD1 DNAJC12 UQCC5 DNAJC8 ZFP69B ZNF787 SLC4A8 EGLN3 SLC39A3 RBM45 SLC1A2 XKR9 GGCT DCAF11 TIMMDC1 HRH1 MAP3K8 MLLT10 HEMGN H2BC26
APC TNFAIP8 ZNF569 PFDN5 ZNF267 CD302 WHR1 MKRN2 PKD1P1 FADS2 MDK JAG2 SKAP1 CCNQ RPS26 MANBA NUDT10 GLG1 TSPAN14 ZNF175 PRPS1 GRIK4 SPRED2 MYCBPAP CCND2
KCNJ13 PPP2R2D UTP14C CETN2 RTN4R SFXN5 MRFAP1L1 PRDX1 TMEM243 CCDC88A NAA40 KLHL21 TRIM17 BTBD9 RAD52 PCDHB15 ZBTB46 TDRP GFPT1 CBFA2T3 GHITM XKR4 ZNF222 SLC9A6 NBPF14
DNAJC3 BRD4 E2F3 CASC3 FOXRED2 LPL CDK13 CYB5R4 AFTPH NIT1 MRPL44 SIX1 FCHO2 ZNF551 UPF2 CYP2A13 SMARCA5 DHRS7B LMTK2 VPS33B ORC2 CBR4 DYRK3 DLK1 ADORA1
MRNIP GON7 UBE2M MIPEP HSP90AB1 TMEM230 DCUN1D1 USP24 HNRNPC NFKBIE INPPL1 MAB21L2 PCDH11Y TPRG1L ZBTB9 SLC25A16 NFU1 COA5 CLTC RNF32-DT IDI2 CRISPLD1 PDGFB PACSIN2 TLK1
UBXN4 PRKCZ CTDSPL2 LTN1 THYN1 MTMR4 CABLES2 ECM1 ANKRD39 SFRP5 CRTC3 IFNK TEKT3 DHRS3 LARS1 PARVB PSMC5 CCDC9B MSMO1 PYGB RASA4 IREB2 TMEM109 SLC5A5 PAK3
KMT2A UBASH3B ASIC1 TRIM21 WDR11 PTPN13 SPAG9 SYTL2 RPP21 NAA25 NPAS3 BCL2L1 PSMD13 MED31 BRSK1 TSHZ1 SF3A1 MPV17L CAPS2 RELCH SNX18 SGK1 CAMK2N2 FIS1 TIGAR
WIPI2 SLC27A5 MAIP1 SEC22C HSD11B1L AK8 ANGEL2 SIL1 TENM3 SRGAP1 ALYREF RLIM RPS17 HSD17B3 ASXL2 TMEM126A HMG20A ELF2 TRIP12 HBB BLOC1S4 F13A1 ZNF43 EGFLAM SDHAF3
SP8 MTFR1L XRCC1 TMEM42 ARHGEF37 INTS14 LYSET ATOH8 MAP2K4 ARL6IP4 TRPM7 TMOD3 BTN3A2 ACTL8 GLYR1 NFKBIZ HERC3 SLC1A6 IPMK ABLIM3 MTFP1 EIF5 GABRQ MTHFS CPEB3
DCLK1 IGLON5 ARHGAP6 CEP120 NRN1 MTCH1 NPY1R NUP214 DDR1 TASP1 PES1 RILPL1 UPF1 TLL1 LRRC75B ENTREP1 KCNH8 SLC12A5 MED24 MPC2 GTF3C4 FAM91A1 MAP1S AFMID RUVBL2
ADCY6 SLCO1C1 STYXL1 BTN3A3 UBL4A ZMYM3 RALYL ZMYND12 SCAMP3 OCIAD1 S100A13 ATXN2 KNSTRN PEX6 TMEM176B SPICE1 ABCG2 NME4 PLEKHA2 SAMD9L SLC30A9 ADAMTS13 DKK3 SEMA3A CWC22
TCEAL3 SRCAP F8 CD274 PDAP1 CYP1B1 MARK1 TMEM165 CCSER2 CCDC171 PYGM RSPH1 TMEM98 CSNK2A2 RUFY3 TAB3 ATP1A1-AS1 OXR1 ATRAID PAQR3 RHOJ USP22 B3GLCT CREG1 GRIN2A
APBB1 DVL1 NT5C3B GDAP1 NYAP1 ADORA2A SLC25A1 FLRT1 TMX1 MTHFSD NFAT5 CX3CR1 TGFBRAP1 CRISPLD2 FEN1 AGBL4 DOHH GLTP R3HDM4 PRMT6 POTEM ZSWIM7 MOB3C LMAN2 FZD8
PDK4 CCNK RPAIN SUN1 TYMS UGGT1 LPIN2 SMARCD1 GNAI3 MANEAL XYLT2 USE1 MRPL50 GFOD2 TSLIG3C SYCP2 NFYA YME1L1 RNASE1 CDKL3 ZNF557 DLGAP1 PITPNM3 TXNRD1 CCNYL1
RNF135 MRS2 TFAP4 INTS6L FOXP4 NUDT7 BMAL1 RRS1 WASF1 SORCS3 TRPM2 SCFD1 TMEM229B KLHL41 PDE6B NOC2L NICN1 RHBDL2 VPS72 APP SLC35B2 STK32B EFHB CDC16 PAK6
NUDCD1 SIRPA MOB1A DCDC2 BCL11B SLC7A14 FAM218A ERH MTSS1 CHCHD1 GRAMD2B TMC1 INO80 MSH5 CNTNAP1 ZXDC PBRM1 PPP1R15A FKBP9 KLHL20 DOP1A ZNF709 MLH1 IL5RA HNRNPA0
NOA1 SLC30A8 GALNT18 STK32A RNF31 CLN6 RNF6 TIMM10B BCL7C HIGD2A ARHGAP23 SMOC2 EFEMP2 TAFA4 RGCC RTP1 CLEC2L STPG2 USP15 HS6ST2 RECK ZNF157 SPRYD3 DPY19L4 G0S2
ORAI3 AP1B1 DIS3 MTCL1 CHAC2 LINGO1 RSPO2 NEK4 PPP2R5B SLC30A4 FAM234B MCEE KHDRBS1 MAP2 RPL35 COL28A1 TCEAL8 YPEL2 PTPRN FAHD1 PCDHB6 MRPL41 PNPLA6 AGK LYPD6B
CCDC34 RUBCNL PLA2G2C EID2 OSER1 ZNF789 EIPR1 TBC1D24 RTN2 OSMR ADAMTS4 SPTY2D1 WDR83 SIDT1 UBE2Z H1-0 RPS6KA3 USP39 CNGB1 APBB2 SUPV3L1 TMBIM4 FBRSL1 C16orf46 YBEY
EPHA5 RNF152 BBOX1 ESF1 SRL TRMT5 PTPN14 SEC14L2 CYB5R2 RAD54B CAMK2N1 LSM11 RPL4 C11orf65 MPLKIP LRRC58 SYMPK COP1 SUGP1 PDHX SLX4IP PPP1R12A WSCD2 DOCK11 OXCT1
DRG1 ZNF619 DCAF17 PHF6 YLPM1 ST6GALNAC3 ATP13A4 CHMP6 CTBP2 CCDC51 RBKS PEX5 C10orf90 RASSF5 ANKS3 CNTNAP5 ID4 PFDN6 SSH1 TMEM106C RHNO1 NPR1 IPCEF1 RREB1 FKBP1B
RBP4 BCL2L11 LRRK2 CASP1 CWC27 GSTO2 AARS2 METTL13 ARK2C GIMAP2 SNX9 DZIP3 RMDN2 CCDC146 PPM1E PHLPP2 ZNF449 NKX2-2 RBL2 LZTFL1 PPARA PTGDS GLRX3 LSMEM2 ZNF221
AGT ADAMTSL1 MICAL2 ARMC9 KIFC2 SLC7A11 FAM199X ITGB5 PCDHB7 PLPP6 FBXO44 GRM5 LRRC8A IL17RE STARD3NL ZNF165 KIAA0825 ARHGEF17 COPS8 ECE1 RBM8A SUMO1 HLA-DRA RAB8A NPM1
HNRNPLL ZNF821 TRIM66 DNAJB9 NCOA5 CTNNAL1 MCAT YPEL3 NDUFS3 HBP1 ARHGEF7 RNF103 RUMY3 ANKRD33B ADAMTS9 GALNTL6 UBC LPCAT2 NAIP MAN2B2 PMF1 SH3YL1 SPINT2 TAX1BP1 CBFB
B2M TRIM51 MIR1915HG SSB VCF2 RNF141 MMP14 CXCL1 GOLT1B MRPS18B TMEM39B ALG9 ARID1A TRMT6 MTO1 SEC61B KNTC1 AKR1B1 ANP32E FBXW7 MMACHC NOP53 SLC25A27 TMOD2 LANCL1
HSD17B12 IFT70B BCL7B NOD1 PUF60 PNN NVL ETV3 SIN3A MALL PSMA6 JAK1 PSD4 PHF8 UNC50 TMEM215 SP140 IL10RA LRRC4B SMAD3 MTSS2 S100A5 UBXN1 FTO DNAH9
NOSIP MYO5C CHURC1-FNTB RYK KCNK3 CYP20A1 SLX9 FAM81A EPM2A CILK1 BIVM LIPT1 TRMT1 PRELP NLGN1 SGCB SSR1 SH3RF1 SLC25A4 HABP4 ME2 BAMBI EIF4G1 KCTD20 QRSL1
CPNE2 NR2F2 CCDC125 SLC35B4 VHL TMEM151B TBX21 DPM1 PDYN LUZP2 ANKRD30B CETN3 DNAJC18 IGSF9 PCNX4 ZNF302 ZNF665 PRR14 RNASE6 ERV3-1 CA14 TIPE1 BACH1 MIX23 MREG
CD84 PAQR6 CENPV MAL CPXM1 SESN2 ECRG4 TEX35 POLR2E NPTXR HELZ MTX3 ITFG1 ZC3HAV1L EGR2 BBS5 PPID CSNK1E TFEB RGL3 NEURL1 SEMA4B WSB2 MTCL2 HLA-B
AASS HIGD1A OPTN MAP3K3 TLE1 UBAP1 CDHR1 ADGRL2 RRAS TRIM8 DCLRE1C NUDT11 CATSPERZ HMOX2 TMEM64 GNA11 FOXO4 AP3D1 NXPE1 TLCD2 MRPL14 IGF1R HDAC2 C3 CYP2E1
MBD3 WDCP LIFR LAMA1 ZNF114 RFK DPY19L1 FAM120C HDAC7 TTBK1 ASIC2 ZNF235 DNAH7 RSRP1 SPATA33 BZW2 SCAMP2 RAD17 GAL3ST3 TET1 FOSB IKZF1 TMED9 NABP1 MTPAP
SYT12 PPP3CB ZNF33B TBR1 RAD21 ANAPC16 RHBDL3 EIF4E2 RASGRP1 PPP1R3C BTBD7 PTPN1 B3GALT1 CYCS KIAA0232 ZNRD2 EBF1 TBX3 TRIM44 FNDC9 KIAA1549L EPB41L4B SLIT1 MYO7A VWA1
SYT13 B3GALNT2 DPYSL2 NRBP1 PFDN1 ARAP2 IER3IP1 ALDH2 TAF10 TGFB3 SRA1 SRSF5 DMAP1 SPINK9 HARS2 NEXN NEDD4L HMOX1 ABTB2 PTGES2 DRD2 MAN2C1 VAC14 FBP1 SLC48A1
DLG1 SOWAHB MIER3 MYT1 TUBB2B CLEC18C PGK1 CASQ2 RAPGEF2 ARHGDIB NLGN3 ZNF275 VDAC3 CHPF2 FBXO2 CDK5RAP3 TSPAN7 LZIC DLST SLC25A33 WNK1 VPS45 KCTD6 HGF POLR2G
HAPSTR1 KLHL7 DDIT4 GRIK5 HIPK1 ZNF581 NSA2 TNFRSF10A ZNF91 AIFM3 KANK4 ECH1 SLC39A10 DKK2 SPAG6 PLPPR2 ARSG SERPINE1 CCN2 IFT20 UFSP2 STAU2 ZMAT4 TMEM9 CLN5
CMTM2 BLM EXOC2 PRKD1 EFNA5 THAP1 SLC4A3 FUNDC1 TRNT1 APEX1 OPRM1 TIMM44 REV3L AKIRIN2 A1BG MAPRE2 OTUD7A SPRTN AMFR PABIR2 PTGS2 POLR2K NOL4L DBX2 WDR5
TPR CHKA CDYL2 RABEP2 TADA2A GRB14 ZNF181 SNX15 TTC28 MED14 PSMF1 WFS1 KANSL3 PTDSS2 SCGN CSNK1G3 PRPF6 ADSL RPS6KA1 ETFRF1 USP8 IKZF5 ZW10 KCTD12 POLR1F
ARID2 SNX10 ZC3H7A PFKL CDK5 KLHDC3 NINJ2 SEMA3F TOM1L2 GABBR1 RRAGB BMP8A C2orf15 RNF20 SSRP1 GNAI1 DDX47 ZFP36 SELENOS PERP NUP58 LRP6 TAF6 FUZ ASCL1
BTN2A2 DLGAP4 TSTD2 CENPK WDFY2 PITHD1 BCL2L12 RNF2 PRMT2 INTS13 ATP5MC1 FASTKD5 LIG1 TMEM50A ACADS FDFT1 DNAJC21 PLEKHM1 CSMD2 SPATA20 HDAC1 C11orf96 GPX3 WHAMM CNOT6
MAK16 HOPX HIKESHI LRRC28 CRIM1 RTN4 HINT1 MRPL34 CEP250 USP31 FCHSD2 RSPRY1 HOATZ MFN1 CNTNAP2 KIT MLXIP HTR7 ZNF223 SAPCD1 SPTLC3 CAD UCK2 ADCYAP1 ARPP21
LRRC3B GPR137C UBE2Q1 ZSCAN31 PLBD2 MRPS34 PLA2G6 DLEC1 GLRX5 ARHGAP10 ACER3 CACHD1 TJP2 PDZD4 ISCA1 RGS5 GRK5 MTARC2 RIMKLB DPP8 ACSL5 TMEM131 TENT5A MEGF8 G6PC3
FCGR1A DDX23 AUH CDH2 WNT3 HDLBP VEGFA PSTK SLC19A3 MBNL3 ASAH1 NBN RALGAPA2 LZTS1 ZCCHC9 FERD3L ATG4D DNAJC15 EDIL3 RAB37 PIAS4 LACTB2 CYFIP1 PPM1F VPS39
UBE3A UBR1 ADAM15 MLC1 SEMA4F UCHL3 TRIM69 FBXO31 CEP295 HIGD1C PPIL2 DAB2IP BRINP3 EXOSC6 AVP SMCR8 JUND DACH2 YAF2 ETV5 ST3GAL4 ST7 BBS4 ZNF407 HPS4
NDST4 ZNG1F RNFT2 C1orf50 MON2 DPF3 KCTD8 FOLH1 RASGEF1B NARS1 DYNC1LI2 SNAP47 STK35 TNNI3 IGF2BP2 CHMP5 FBXL17 GRIN3A ARHGDIA GUCA1B CDC14B RFX5 LY86 MTF2 GNLY
RHBDD2 GTPBP2 RGS17 VRK1 RCBTB1 PLIN3 UCP2 NDUFS1 VN1R2 HSPB2 CFAP210 RPL22L1 PCSK5 CGNL1 GRHPR SHANK1 SOX6 STBD1 DEXI MRPS2 MCL1 IFT54 STAT5B ZNF566 ASAP1
TSR1 COL4A5 HMGB1 TPPP WDR31 HNRNPL AKAP14 PADI2 ZER1 E9PAM4 SNRPB2 FGF12 PDE12 NSMCE4A MKX MAF APOC2 ZKSCAN5 CYB561A3 MMP2 PSMB7 RAPGEF4 FOXN3 DENND4A ZNF839
AK4 PALM2AKAP2 SHC1 SUMO4 MSI1 RAB6C ATP2B1 MOV10L1 TAF1L STX7 DHRS4L2 RBAK TMEM263 HS6ST3 IFNAR1 TACR2 BAIAP2 ERMAP ZSWIM1 KIAA2013 HMGN2 DNAJB6 RXRB VEZF1 HACD2
SLC16A4 SMTNL2 ATP5F1A CMC2 CYB561D2 ACOT13 USP2 CRIPT SYNJ1 MYORG TMEM11 THADA FAM53B PRKCA FGGY NEK5 RNF122 LYRM7 GPS1 KLHL32 VWF CLTA NECAB1 TRAPPC8 SP140L
TLR7 ZNF490 B3GALT5-AS1 KDM4A RBM15 SLC43A3 SORCS1 MTM1 MMUT DIO2 HK2 SDS NUDT2 CLK2 USP7 AIF1 TANGO6 SLC2A12 DENND10 ZFP57 PDRG1 FBXO27 NOL7 LYPD6 HVCN1
SERTAD1 THSD4 TAF12 SCN4B TSC22D1 SIRT1 NAGPA ACTR5 MATK DENND3 OGFRL1 MPP2 MARK2 ENPP5 CRMP1 LCLAT1 ACOT4 CBX4 ABCB7 C17orf75 DPH7 CAMK4 RIMS3 CUL9 SHROOM3
ZDHHC7 MAP4K3 BDH1 AQR CHI3L2 EIF2S2 ZNF652 CHN1 ZDHHC18 CDH3 SMG5 AKR1A1 SPCS1 PDE2A SPIN2B GFM2 ZKSCAN4 TRMT10C WBP1L ZMPSTE24 ZNF680 SOX13 ATP6V0E2 TRIT1 SYT14
MOG CBX3 VAV3 CSTB PFKFB4 TBCA STARD7 PANK4 UBE2V1 ZNF664 ABHD10 MAS1 NUP153 BAIAP3 SRP54 LOC101060037 CHRM1 DMRTB1 GGT7 RAMP2 DNAAF11 TTC31 COG1 ANKAR RCN2
SLC22A15 ZNF317 CSGALNACT1 ZSCAN22 GATC TMEM91 SF3B3 NTN1 GGH OSTN BCOR GLIPR1L2 P4HA2 OXTR PVR PLD3 ISOC2 SLC47A1 ATP9A TMEM223 MRPL51 SDC4 ROCK1 UQCR10 ZNF365
ZNF75D ASB6 CCDC152 RGL2 RAB24 PKIA CCR1 EXOC1 LRGUK DARS1 BLCAP NGDN DDX18 GOT2 ZWILCH NDUFS2 RAB12 NUP210 LANCL2 DMPK PRICKLE2 DRG2 TFIP11 C1GALT1 MAP1B
KIF26B CEBPB USP19 ATG4B CPN2 SNX2 RPL37 GNG5 ARMCX5 TRMT10A COL6A3 NAALAD2 FAM241B TNNI3K RNF128 RIOK3 WDR73 MUC6 TMEM237 HIP1 TESPA1 CEBPZ COX7A1 UNC80 CFAP97D1
PKN2 MON1B SNRPC PDIA6 METTL4 FABP4 TEAD4 TTPAL BCAT1 USP34 PTP4A2 PGM2 ZNF74 IFT56 LCN8 NENF TOX2 TP53BP2 TRAF1 ZNF273 EIF2AK4 SNCG ZNF227 ZNF239 ACSS2
RNF126 POSTN STT3A CHM CCDC97 ARMH3 RPL30 GINS2 EIF2A STOML3 UBE2V2 CIAPIN1 ZDBF2 CDCA7L ACTN4 RASD2 DAAM2 RGS12 UFD1 PGAM1 FLNB NTNG2 HEATR5A PRKCI MARCHF3
UBXN2A ARHGAP25 TTC19 MIEF2 COPG1 SMARCAL1 DENND1B NDUFB6 PSMD4 SRP9 ZNF285 ESPN ALKBH1 TMEM128 NAA30 MUSTN1 STARD4 ZDHHC2 FBLN1 ZFP64 PARD3B C1QTNF6 SLC38A7 FHL1 GLRX2
LUC7L2 SHOC2 AXL PLXNA4 ZBTB7A KCNB2 MRPL10 NAV2 KMT2C PAK1 PARP16 ACOT8 SDE2 EFNB2 CCSER1 SMAD7 ADAM12 ARHGAP31 SYT7 GALNT17 IL17RB ZNF808 NUDC FBXO36 SYCP2L
MBNL1 MICU3 MRPS24 MGAT4A BRAF NDUFAF1 CALHM5 HERPUD2 FAM20A NBEA EIF2D SLCO4C1 DRC9 LMLN PCDHB3 KIAA0930 TMEM63B CDH7 RBBP9 C8orf34 LPAR6 ARL13B SNX5 POPDC1 PRPF18
LIMS1 SLC6A13 SEMA3G EIF3K ANAPC2 MRPS6 PDXP DTYMK SYT11 ZNF226 NPR2 ZNF487 UBE2NL GRIP1 RIN2 LAMA2 PLPP7 CPPED1 GZF1 LYRM1 B4GALT6 EIF3A ATP6V1G1 TCEANC2 ARGLU1
CEP68 DHX32 GART JDP2 SLITRK1 LETMD1 CAV1 FAM117A PIAS2 OR13C5 CAMK1D CIAO2B TTYH1 FTL SWAP70 BTNL3 RPP40 PRRT3 CDH1 AP4S1 ZNF615 TRO USP9Y RAB40C PRPF38B
RAB11FIP3 TTC21B ZNF480 RARB COMMD5 NDUFA1 GUCA1C BMPR1A WNK3 CAMKK1 NIF3L1 CHL1 FANCM INHBA VASN THUMPD3 SREBF2 LAT2 IFT38 COXFA4L2 TNFRSF11B SLC9A5 ERI2 PTPRT FMC1
EXOC7 FASN CUL7 CNKSR2 GTPBP1 XIAP GPC3 DHRS1 KLHL42 RPS7 SYNGR3 AKAP11 DCAF5 CD72 RAB28 DENND2A SNCAIP EIF5A SGCZ CYRIB AHCY PRNP PRR5L CFAP68 GRIA1
LIMCH1 PSD FAM222B KMT5A BICDL1 TTC9C SNX33 SERHL2 NASP PNRC2 CFAP43 TMEM161B PNPLA2 MLYCD HS6ST1 AFG3L2 OSBPL9 TCF4 COA4 TRIM68 SH3RF3 MBIP H2AC21 OSGEP TUBGCP2
SIK1 LRRC8D ANKRD27 PHF20L1 RIN3 ZSCAN12 OLFM4 BCAS1 TPT1 TDP2 NCAPD2 ANO10 ALK CCN3 PYURF KDM3A IFT25 CLOCK RPS8 CPO NECAB3 FCGR3B RAP2C OSTF1 EP400
STX12 HMGXB4 SDCCAG8 AJAP1 CITED2 INTS8 ZNF232 PQBP1 PRTFDC1 IBSP ZSCAN32 PIK3C2B DDX59 PPP1R12B TTC39B BBS10 TLE3 GBP4 SLC30A7 MANF PCDHB4 KIAA0319 H4C5 FKBP14 SLC22A6
PAFAH1B1 RCC1 ASPA TAF9B CCT6A SLC8B1 NUCB2 P2RY13 HPD UBE2K SULF1 RPUSD3 ZNF678 SNUPN SCN10A RPIA PTHLH DPY30 ALDH1A1 TMEM167A EPHB1 CYP7B1 ZNF180 UCKL1 CORO1A
NCK1 KCNH5 FNIP1 SPAG16 GAN KCNE3 C2 MYH11 SEC24B LRRC7 CDNF UBR3 TRANK1 NEU1 SPA17 ZNF362 ITGB1BP1 CYREN DTX3 PARP3 ATP1B1 SIGMAR1 KCNK10 C16orf78 FEZF2
H1-10 CORO1C RPUSD4 DNAH14 BSG MAN2B1 GPRASP3 IFI27 CLDND1 URGCP PSMG1 INPP1 THY1 PUS3 DAO SUGT1 MYO1E BAHD1 CPLX2 MRPL58 CD209 DCTN2 FKBP1C ATP2B2 ENPEP
RFTN2 NUP98 ENTPD3 TBCC PCCB ZNF701 TSPAN9 VSTM2L FGF13 SELENON TIMM10 ZNF595 SEPTIN8 MCAM NCSTN BST2 SLPI SNRPD3 NRXN3 EGLN1 PDHA1 CD276 TARBP2 HTATSF1 HMG20B
ZNF92 MTMR11 SELENOF GABRA5 HHEX SPHKAP PRDM8 GCNT2 RSKR CARS2 IQCE TTR CPSF1 CAMSAP1 ZNF483 OXA1L UQCC3 IVNS1ABP DYNC1I2 FXR2 MRPL37 JAKMIP3 KCTD10 FKBP15 UBE2R2
ATG5 ASPN CYP2U1 CHTF8 CEP97 KCNK13 MVP HDGFL1 TMEM31 DYNLT2B EDEM1 RGS18 AKT1S1 APOL4 IRS4 FARS2 FAIM RNF175 ZBTB44 TMEM200C PPEF1 ARAF ZNF35 FBLN5 ARHGAP24
USP1 SKIDA1 UPK2 LMBR1L RPS6KA6 B3GNT5 TNP1 LRCH2 BEST1 SCN2A CDK5RAP1 RXFP1 FOXH1 RNF187 KTN1 ZBTB1 PECR TDRD3 GAB3 ATRX IL1RAPL1 PLCL2 PCP4 TAF11 SAT1
H3BLX2 SCRG1 ACSL3 RPRD1A ELP6 MYH10 NEDD8 GSTO1 MYO1B PPP2CA AKAP9 SLC24A1 NKX6-2 HECTD3 GCFC2 DDX52 PLCD3 ZNF792 CDC50A UQCRC1 TRIM58 ZNF589 WIPF1 DNAH17 SFRP1
PTPDC1 PLEKHB1 CERS5 C6orf120 TRIQK MRPL40 MAP2K7 TMEM134 LHX6 ETV6 SLC12A7 SNX12 PP2D1 ZNF250 THUMPD2 BRPF1 CD180 MIOS NOM1 PHLDA2 SH3PXD2B GPR37L1 HIRIP3 ZDHHC6 CUEDC1
MROH1 GMPR2 ZNF200 PHB2 CALB2 PNP NAA60 SLC25A23 THBS4 PRPF40B ARMC5 PHAX ZIC4 ZNF33A DROSHA UTP18 ATP5F1EP2 FANK1 RAB13 OS9 CLEC3B UBA1 HBA1 SMIM19 MEAF6
ZNF25 PDE3A CNTN6 DAP FHL2 SLC18A2 ASTE1 DNAJC1 RBM23 DOT1L PARP11 RNF34 FAR2 DNAI1 KRT7 IBA57 IFI44 IL4R MMP28 YARS1 AMPD2 IPO5 PIGS TENM4 NXT1
CHRM4 TRAPPC2L ASCC1 FAT3 HOMER3 SAMHD1 MOAP1 JUNB NELL2 HMBOX1 GNL1 JPH3 CACNA2D1 BAK1 DHX9 MRPL1 PXDC1 DYRK2 SANBR SUCO MCU DCPS PSMC4 BBS9 CALY
TSFM ZNF649 SENP8 ZBTB16 C20orf96 MAGI3 COLEC12 UBL5 POFUT4 ZSCAN5A SNX1 DEPDC5 PCSK2 CDKL2 KDM2A ILKAP TKT ZNF597 PURA PPM1J CTXN3 ACAP1 IL1RAP CD9 FAM114A1
CNPPD1 CDK14 LAMA5 PSIP1 ST18 CFAP161 TFDP1 GABRD IGFBP1 MARCKSL1 TTC38 MX1 PIGH NHSL3 PDE10A GORAB ZFAND1 ZKSCAN3 VEGFD MID1IP1 PURG LAYN NDRG3 NINL KLHL24
POLE4 UBE2C CCZ1B CACNA1E CSTF1 ZSCAN23 SLC35D1 CD37 BEX4 NDEL1 EIF4A3 B3GNT4 RDH14 UTP11 TPST1 MPZL3 SRGN COCH GPCPD1 TEFM ZNF653 CFAP410 MOB4 MIS12 HSPA5
HNRNPAB PIK3IP1 BMS1 PIGT FTH1 NLGN4X EMC1 PIK3C2A TBPL1 ITGA5 SIAH1 CIT C2CD2L ABCC5 EFCAB5 CIC PSPC1 EYA2 ZNF236 ZNF135 SRPK3 ATP6V1C1 VPS35 ATP5PF CPD
MED25 ACVR1 RHBDD3 ALG5 GRPEL1 SLC35G2 ZNF207 SRP68 LRRC32 ZBTB45 CKAP4 SCN1A ZNF75A UTP6 PITPNA EPRS1 ALG10B ARL9 ARID4A SLC16A2 RMND5A ARL5B KBTBD7 EIF1B CCDC163
APCDD1 UTRN PHAF1 GAS2L3 ABCA5 SAR1A OAS2 SGSM1 H1-2 RPRML MAN2A1 NAT10 SPX ENTPD2 KCTD2 ABHD11 SPR SAMTOR HTR2C APIP SULT1C4 ZNF583 FAXC CBX1 NDE1
CFAP299 GSPT1 RPL27 CMAS PJA1 MAGEF1 PIK3R1 RORB PLAAT3 CD2BP2 OAT TEDC1 CORO1B PIK3CG MFAP3L KATNAL2 PLPP1 BCL7A FAM184A SLC10A7 UBE2G1 GPR34 NPY SLC38A1 GNAQ
FUT3 SLC39A11 AL583828 PBLD TUFM DOK1 RCAN3 ZNF681 HES4 ALKBH2 WLS C1QL1 FIG4 PRPF8 CCT2 ARPC2 CHRM5 SLC47A2 MROH2B MAN1A2 MEGF10 EML3 RAVER2 EIF4H MDFIC
NCAPH2 PAN2 MRE11 MTAP ATR LMTK3 RHOB KCTD16 GRIK1 CD48 GNL2 DYNC2H1 TTN EGFL6 PYM1 TCAIM FAM120A2P NDUFV3 PPFIA1 TAF6L KIF21B ADGRB3 FOXRED1 MRPL48 SVEP1
PIGB FOXP2 BHLHE22 ZNF439 LHX2 TYRO3 MED27 TNS2 LARP7 VCAN BCAP31 KBTBD12 SAR1B CCT7 WIPI1 HNRNPR ARG2 PEA15 CPTP DRC8 BYSL RIC3 ERLEC1 SELENOI AGAP3
ANKRD34A ESAM PTPN6 EXOSC10 CRCP KALRN PDLIM5 HRC MRPL11 ANAPC10 CNN2 SS18L2 KLF11 RHOU DXO AADAT LYNX1 H2BW2 THAP9 CDH19 RPL18 ZNF442 EXOG SPATS2L KCNQ2
ADORA3 TIAL1 STXBP6 RTL6 CRH PCDH7 TUFT1 TXNDC11 KAT6A PPP1R21 TCEAL1 MSRA BANP PMPCB PIGN TMUB1 ENKD1 PSEN1 RIMBP2 EFNB3 SESN3 FAM3B RCL1 PFKP CDC42EP1
SMIM7 RSL24D1 TNIP1 NEB KRIT1 RPS6KL1 ADCY7 PRDM11 PGM1 FBXO21 ITGB4 PTBP3 RBMS2 CFAP126 CCSAP EXOC4 GSG1L ZBED11 MCPH1 CORO2A TTLL7 FUCA2 AQP4 DNAJC17 PHYHIP
STARD10 PEBP4 ANGPTL2 TMEM266 PREX1 WDR48 NABP2 DNAAF9 HK1 TRIM16L NT5C1B UGCG LRRC43 MAT2B FBXO11 KCNA5 PARP12 ALDH1A3 SLC24A3 PWP2 SQLE R3HDM1 TRMT2A EMP1 NAB1
LRRN3 EIF5B BSN NIPSNAP1 ZNG1A TSPYL1 TMEM121B MAGOH CLEC9A DTD1 TET3 HSPE1 MAP7 GSDME ZNF646 CRY1 CTSV C11orf24 SSBP3 STYX SERINC3 PDIA5 ZC4H2 LRCH3 MLKL
GSK3B IQGAP3 IFT172 SAYSD1 KATNA1 TSHZ2 PLCH1 TCEAL2 TMEM156 FAM90A1 SEMA6A OSR1 ZCCHC8 PIGF PSMC1 BRMS1 ITPK1 BMP7 ACP2 HP1BP3 AGPAT5 C22orf42 CCDC68 NAT14 VWA5A
GLT1D1 KAT2A ATCAY NUDT5 CIMIP2C FBXL14 ZNF527 RARS1 OTX2 RERE H2BC18 MAST1 GMPPA TMEM60 TUBA4A ERAL1 ATG12 TRIM5 CCN1 C1orf174 SLC25A46 PYCR1 TTC23 LARGE1 NELFE
ZNF823 TMEM167B COQ8A XRN1 METTL16 HGS CCDC174 RNF44 ERBB2 FCHO1 MTRR TRPV2 NCOA3 THG1L TMEM144 SULT1C3 GDI2 PPIL1 PPP2R5D NLK CD3D KEAP1 H2AC20 METTL2A COX14
RRP7A CREM APPBP2 HCFC1 SNIP1 CDC37 RIIAD1 UNC5C ACADVL PDPN ATG16L1 ZSCAN20 STX18 NSL1 WBP11 ACSL1 SLC40A1 MYO18B TRAK1 NRSN2 MMRN2 ZNF428 RTN4IP1 UROD CLUH
BTNL2 H3C1 TCIM TMEM181 CLMP THOC5 ZNF879 ARL14EP NIFK CRYL1 TPRA1 PRRG1 NOG GPKOW LSMEM1 P4HTM RNASEL IMP3 HNRNPA1 PPP1R1C CCNF C9orf85 MAOB KLF9 GYG1
LHFPL3 APOD DDX3Y ARK2N DORIP1 YY1 ARHGAP39 TXNDC17 RNF138 PRPF31 NR1H3 SEMA7A ALG12 FAM156A SEC62 SNRPA RBM4B PRKG2 ZNF443 HTATIP2 CA8 CLEC7A ISG15 FOLR3 CMPK2
HSD17B6 RGS7 UGT8 RPS25 KCNAB2 HEATR3 TNPO3 LIN7A EMX2 TAF5L RSRC2 ODF2 MECR PCDH20 MAMLD1 TAF5 SYNM RAD23B SF1 IP6K1 ATXN2L DECR1 CBL CWC25 PRKRA
RNF5 MRPL46 RPL7A DNAAF10 GSS ZSCAN25 NID1 ABT1 BAG5 LMO7 SERTAD4 GOT1 SEC16A DALRD3 LZTS3 PARD6B ATAT1 IFI16 THAP7 FAM107A CSRNP2 DDX41 C3orf18 UFC1 ATP5MC3
ITPR1 ACBD6 MISP H4C13 LIPM NLRP2 SYN3 MED11 ALPL CTNNB1 REV1 RXRG MINK1 ZNF154 ALCAM ERN1 GALNT15 JPH4 HOOK3 HEG1 KBTBD2 CCDC122 CHD1L FER NOTCH3
PTRH2 RIF1 GMEB2 MFAP1 DPH2 FGF2 TIGD5 TAS2R13 TMEM255A ZNF609 EFS SEMA4D PRPF39 PLXNB1 NKAIN2 MYOF COL12A1 ZDHHC20 RAI2 ARHGAP20 HPCAL4 ERI3 FXYD7 PKNOX1 STAMBP
